Compound: TROPICAMIDE
Species: Homo sapiens
Database: Probes & Drugs

Targets (10):
- BLM (BLM RecQ like helicase): biochemical pActivity 8.46
- CHRM1 (cholinergic receptor muscarinic 1): antagonist; biochemical pActivity 5.85; cellular pActivity 6.86
- CHRM2 (cholinergic receptor muscarinic 2): antagonist; biochemical pActivity 7.2; cellular pActivity 6.98
- CHRM3 (cholinergic receptor muscarinic 3): antagonist; biochemical pActivity 7.0; cellular pActivity 7.18; drug target
- CHRM4 (cholinergic receptor muscarinic 4): antagonist; biochemical pActivity 6.9; cellular pActivity 8.03
- CHRM5 (cholinergic receptor muscarinic 5): antagonist; biochemical pActivity 6.4; cellular pActivity 7.12
- CYP2C19 (cytochrome P450 family 2 subfamily C member 19): cellular pActivity 6.0
- CYP2C9 (cytochrome P450 family 2 subfamily C member 9): cellular pActivity 6.0
- MAPT (microtubule associated protein tau): biochemical pActivity 4.97
- NFO: biochemical pActivity 6.15
